Set: contractions
Species: Homo sapiens
Database: Harmonizome dataset GeneRIF Biological Term Annotations
Set type: biological term
Association: gene-biological term associations from literature-supported statements describing functions of genes
Measurement: association by literature curation

Genes (38):
- HMGB1 (high mobility group box 1)
- GCG (glucagon)
- STAT3 (signal transducer and activator of transcription 3)
- SIX1 (SIX homeobox 1)
- MTNR1B (melatonin receptor 1B)
- IL6 (interleukin 6)
- ADRB3 (adrenoceptor beta 3)
- P2RX1 (purinergic receptor P2X 1)
- BGLAP (bone gamma-carboxyglutamate protein)
- APLN (apelin)
- FXN (frataxin)
- MLN (motilin)
- FBXO32 (F-box protein 32)
- TDP1 (tyrosyl-DNA phosphodiesterase 1)
- KCNS3 (potassium voltage-gated channel modifier subfamily S member 3)
- ARX (aristaless related homeobox)
- CHRM3 (cholinergic receptor muscarinic 3)
- TOP1 (DNA topoisomerase I)
- DEFA1 (defensin alpha 1)
- OXTR (oxytocin receptor)
- HSPA1A (heat shock protein family A (Hsp70) member 1A)
- EDNRB (endothelin receptor type B)
- ROCK1 (Rho associated coiled-coil containing protein kinase 1)
- GH1 (growth hormone 1)
- MTNR1A (melatonin receptor 1A)
- KCNB2 (potassium voltage-gated channel subfamily B member 2)
- PTGS2 (prostaglandin-endoperoxide synthase 2)
- MSTN (myostatin)
- MAPK1 (mitogen-activated protein kinase 1)
- NFKB1 (nuclear factor kappa B subunit 1)
- MUSTN1 (musculoskeletal, embryonic nuclear protein 1)
- NOS2 (nitric oxide synthase 2)
- AGTR2 (angiotensin II receptor type 2)
- CALD1 (caldesmon 1)
- CCK (cholecystokinin)
- CSRP3 (cysteine and glycine rich protein 3)
- OXT (oxytocin/neurophysin I prepropeptide)
- CHRM2 (cholinergic receptor muscarinic 2)
